GO term: gamma-glutamylcyclotransferase activity
Species: Canis lupus familiaris
Database: Gene Ontology annotations
Description: Catalysis of the reaction: (5-L-glutamyl)-L-amino acid = 5-oxoproline + L-amino acid.
Identifier: GO:0003839
Synonyms: (5-L-glutamyl)-L-amino-acid 5-glutamyltransferase (cyclizing); gamma-glutamyl-amino acid cyclotransferase activity; gamma-L-glutamylcyclotransferase activity; L-glutamic cyclase activity
Parent terms: is a amidine-lyase activity
Aspect: molecular function
Evidence codes: IBA biological aspect of ancestor; IEA electronic annotation

Genes annotated directly (3):
- CHAC2 (ChaC glutathione specific gamma-glutamylcyclotransferase 2): enables, IEA
- GGCT (gamma-glutamylcyclotransferase): enables, IEA; IBA
- CHAC1 (ChaC glutathione specific gamma-glutamylcyclotransferase 1): enables, IEA
